Organism: Homo sapiens
Source: Harmonizome dataset Pathway Commons Protein-Protein Interactions
Set type: interacting protein
Association: protein-protein associations from low-throughput or high-throughput protein-protein interaction data
Measurement: association by data aggregation

Genes (562):
XPO1 YWHAE SPRY4 DAB1 ENGASE IQGAP1 KRT17 FASTKD4 CALM1 KL PTPRG BCAR1 S100A14 PHB2 DDX17 PCDHB14 ATP5F1B CDH10 PRKD3 TLN1 KDELR2 MAPK8 CDH9 KPNB1 CDH2
IGHG4 PDPK1 STIP1 PCDH20 ABL2 EFNB1 KRT1 COXFA4 SOCS1 PCDHA11 FGF20 EPHB4 CDH6 FGF7 POLR1A SPHK1 FGF23 PCDHGC3 PCDHGB4 PCDHGA5 LRPPRC ACSL3 ATP1A1 CRKL PRKD1
HSPA1B ACTB AP2M1 PTPN18 PRKCQ RNF41 SLC25A1 CUX1 FGFR4 CKAP4 FGF18 GAB1 HSPA5 RHOC FGF6 SHC3 WASL FGF22 EEF1A1 ARAF COL17A1 TIMM21 DNM2 BMX AP2A1
EIF2B3 STUB1 CRK CYFIP2 CD44 TCF4 RASA1 SLC25A5 GNB4 HNRNPH2 PCDHB15 DNAJA3 CD247 CBL PTPRZ1 CDK4 SPTBN4 GRB7 APBB3 PKDREJ PRKACA TMEM33 SLIRP CBLC IGLC2
RECK ATP2B4 PTPRF RPS6KA4 PCDHB10 SH2D3A BAIAP2 ARMC8 FGF19 PCDHA5 MAPK8IP1 RPS6KA3 JAK2 CHUK S100A11 HSPA4 TXK IGHG2 TIMM50 THEM6 SH3BP2 CDH12 SLC7A5 CHN1 DNAJB2
RPS2 NQO2 FAT2 IKBKG RIN1 BRK1 KRT14 FYN PTK2B ERBB3 YWHAZ CDH11 GNB3 RASGRP2 PRKCB YTHDF1 PIK3R1 PRKCE IL6ST CLTC PRKD2 CDH13 EEA1 CTNNA1 PTK2
CDH23 ACTG1 FGR DNAJB6 ACTC1 CDH19 PCDH9 FGFR1OP2 PCDHA2 PCDHGA12 JUP RPS27A AKT2 STAT1 MGST1 CSNK1A1 HSPB1 DNAJA2 PCDH15 PCDH1 PRKCI CNTRL IGKV4-1 CAMK2A ERBB4
ACTR2 TUBA4A PCDHA3 CBLB FKBP5 PCDHA7 RAC1 SEC61A1 HNRNPH1 CDC37 PKP2 NF2 UBASH3B HSP90B1 PIK3C2B RPL17 SPRR1A PCDHB6 CELSR1 CD86 CD3G ATP2A2 CAV1 DCHS1 FHL2
RPS6KA1 APOB CDH4 EPHA2 PAK1 VAV1 ACP3 PHLDA1 IRS4 NRAS DOK4 NCKAP1 SH2B3 DLG4 PICK1 PIK3R3 ACTG2 SH3BGRL BTK BLK ABI1 EGFR MYO18A TXN PCDH12
SLC3A2 PCDH19 PKM ATP2A3 PIK3CA CDH5 ACTR3 PRKCG ANXA2 SSR1 HSPA2 CDH17 IGLC6 FAT1 PCDHGB1 SPRY1 PCDHA8 LCK SRC AHNAK PCDHA4 SH2D5 AARSD1 PCDHB2 ANO5
FGF17 PCDHA13 ERBIN PCDHGC5 H2AC1 VAPB CUL5 GNB2 PCDH7 FCGR3A CDK1 CDHR1 SYK LAT2 PCDHB13 SRPK1 CDH7 CDH16 LRIG1 MRAS PCDHB11 SOS1 TFRC H1-4 GAB2
PPP1R13B JAK1 PCDHGA6 MAP2K1 PCDHGA8 ATP5F1A RHOB CDH1 FGF1 DOK1 TOB1 ITGB4 NRG2 BCAR3 CDH20 POLR1B HSP90AA1 HACL2 ADAM17 HSP90AB1 PPP3CB CSE1L CDH8 PTK6 UBB
TEC NFATC2 FGF10 PCDHB1 MUC1 MAPK3 RRAS HRAS SHC1 ANXA1 ATXN10 PCDHB8 H3-3A CTTN CD28 SH3BGRL3 ANKS1A HNRNPK MEMO1 USP2 PCDH11Y DHCR7 NELL1 PCDHB7 MACROH2A1
KLB CANX PHB1 POTEKP PTGS2 SQSTM1 UNC45B PPP2CA VAV2 DOK6 AP2S1 PTPRB ITGA5 SLC25A3 HSPA8 DOCK7 PCDHGB7 RPS15 VPS13A CTNNA2 KRT6A NRG4 CLNK NUDC IGHG1
MAPK1 PLXNB1 SGPL1 PTPN12 PEX19 FAT3 MLF2 PCDHB16 AREG YWHAQ CDH15 GRB2 ACTA1 XRN2 PTPN3 PRKCH CDH22 PCDH10 TNFAIP2 RHOA TUBA1A ATAD3A CDK11B DNAJC10 ERRFI1
PTPRC SLA MATK TNS3 PXN CELSR2 PPP2CB SUPT6H GNB1 YES1 RIN2 MET MAPK8IP2 TNS2 CELSR3 SH2D1B PIN1 SLA2 PCDHB3 PRKCZ AKT3 ACTA2 IGLC1 CLK3 PCDHB12
DNAJA1 TGFA CISH AP2A2 SPRY3 CPSF6 CEP43 FGFR3 PCDHGA11 PCDHGA10 IGF1R S100A16 MMP16 CDK9 UBC CDHR2 IGLC3 CACYBP TUFM NFATC3 ATP5F1C SFPQ NRG3 LCP2 ANKS1B
VAPA FCGR2A PIK3R2 RBM25 PCDHGA1 TRIM29 ZMYM2 PCDHAC1 SHC2 FGF2 FGF8 SLC39A7 HLA-A HNRNPF WASF2 NUDCD3 BLNK H1-10 EREG PCDHGA7 PCDHA1 HSPA9 PCDHB4 NOS3 ABI2
FGF5 PCDHA12 IRS1 DNAJB8 TUBB EIF3B SH2B2 PIK3C2A PLCG2 NCK2 PTPRD PCDHGA2 RPS26P11 CD82 ESR1 KRAS KRT5 FGFR2 PTPRJ TP53RK VAV3 FGF3 PIK3CB RPS6KA6 RANBP2
SERPINA3 FCGR1A DDR1 HBEGF CSTA CTNND1 LAT APBB1 ACTBL2 CDH24 AP1B1 PCDHGB6 CDH18 PRKCA MASP1 SERPINB4 PTPRO PCDHB5 PCDHGB2 IGKC FGF4 CD80 OSMR PCDH8 LRRC59
RRAS2 HACD3 PCDHAC2 WASF1 ITK PSMD2 SERAC1 WASF3 PTPN22 SLC1A2 EIF2AK2 DDX5 GSTT1 GRAP2 XPOT CDK11A SFN HSPD1 BCR PCDHA9 BTC AP2B1 CDH3 HDAC6 SPRY2
PTPN11 NRG1 TNK2 SUSD1 PCDH11X TRIM24 CTNNB1 CSK AKT1 FGFR1 EPS15 PCDHA10 MUC4 PCDH18 EGF IGKV1-5 PTPRK FGF9 PPP2R1A RAF1 FGF16 PRKCD IGHG3 CDCP1 LRRFIP1
FER PCDHGC4 H2BC7 PCDHA6 ABL1 PLCG1 FKBP1A SH2D2A DBR1 STAT3 PCDHGA3 MLF1

Gene set: ERBB2
erb-b2 receptor tyrosine kinase 2. This gene encodes a member of the epidermal growth factor (EGF) receptor family of receptor tyrosine kinases. This protein has no ligand binding domain of its own and therefore cannot bind growth factors. However, it does bind tightly to other ligand-bound EGF receptor family members to form a heterodimer, stabilizing ligand binding and enhancing kinase-mediated activation of downstream signalling pathways, such as those involving mitogen-activated protein kinase and phosphatidylinositol-3 kinase. Allelic variations at amino acid positions 654 and 655 of isoform a (positions 624 and 625 of isoform b) have been reported, with the most common allele, Ile654/Ile655, shown here. Amplification and/or overexpression of this gene has been reported in numerous cancers, including breast and ovarian tumors. Alternative splicing results in several additional transcript variants, some encoding different isoforms and others that have not been fully characterized. [provided by RefSeq, Jul 2008] (NCBI Entrez Gene Database, 2064)
Link: http://www.ncbi.nlm.nih.gov/gene/2064
